Organism: Homo sapiens
Source: Enrichr library Rummagene signatures
Set type: gene sets mined from supplementary tables of open-access papers
Resource: https://rummagene.com/

Labelled down (229):
ZNF710, TCFL5, FYRD1, GET4, ZNF213, RLIM, TFE3, PTK2B, GNPNAT1, ZBTB7A, OR2A7, ZFHX3, SH3BP5L, RFT1, DUS3L, INTS1, OR2A4, TTLL12, SLC39A7, ZNF326, GFUS, SAMHD1, NOP14, NME2P1, UTP14C,
PIGO, MYBBP1A, HIRA, MAD1L1, RPIA, PCSK7, SPTY2D1, MTR, MLLT1, RIPOR1, ITPKA, SYMPK, NDST1, GSTA3, HNRNPUL1, MCM7, ULBP2, PARP10, POLD1, OCEL1, ERF, FBLN5, ZBTB16, WIPI2, MTA2,
PCNX3, PABPC4, SLC31A1, PDSS2, DDX49, NCOA2, NOC4L, EXOSC5, STOX1, DGAT1, GSTM5, PRCC, MCAT, EEF2K, CSNK1G2, NET1, TRIM8, PRKDC, DMWD, IRAK1, MCU, TRIB2, DENND2B, GSTA5, TTLL5,
PTPA, SCYL1, MBD2, TTC23, CTSC, EDEM2, TBCD, HES6, SEC24B, RB1CC1, GSTM1, ATF5, SYVN1, SPRY1, MAPKAPK3, TAF8, SCAF1, OTC, MLXIP, HCFC1, GNPTAB, ZNF362, NPAS2, TRIM36, ZNF629,
RNPEPL1, SULT1A2, UTP14A, DDX6, ORC1, MRI1, NME1-NME2, ITPRID2, SNRNP70, DDX11L8, CIAPIN1, MCCC2, KHSRP, SETMAR, DDX12P, HM13, WDR93, GPRC5C, TCERG1, PPP1R16A, NIPAL2, TAF1C, MBD6, CTU1, RPS2,
ULBP3, OTUD7B, DDX11, ORMDL3, SULT1A4, TCF19, POLR3H, RBPJ, PTDSS2, KLC4, ULBP1, MTG1, NADK, POLR2H, TBC1D13, TMEM201, SPAG17, NCAPD2, MPV17L, GSTM4, TP53INP1, DAGLA, E2F1, ZMIZ2, NAA10,
RAPGEF1, NUP85, NEK3, LTBR, SLC25A15, STX5, SHPK, PMM2, TMEM82, MEN1, CTIF, TP53I11, SNRPA, ZNF524, SULT1A1, TOMM40, RNF144A, IRF7, U2AF2, OSBPL7, UBXN8, SULT1A3, IL17RE, RPS6KB2, GATC,
MED25, TOMM40L, TXNRD2, SMPDL3B, RPL39, SLC66A2, TAF1D, SLC25A19, GTF2H4, GSTA1, PLEC, CHEK2, SEMA4B, SLC25A16, SCRIB, SEMA4G, MMACHC, SPAG9, POLR2A, NME2, PDCD11, MCM3AP, H1-0, PBX1, H1-2,
ZNF384, RASL11A, SP1, MAP2K3, MON1B, SLC35D2, GSTA2, DDX43, USP42, VHL, INPPL1, CLASRP, SHKBP1, MAPK7, MGLL, SPRED2, KBTBD12, SLC4A2, HMGXB3, GAK, MKNK2, TRIM62, MRTFA, WIPF2, PORCN,
SBF1, STIM1, PEX26, VARS2

Set: PMC6547541-13059 2019 1713 MOESM2 ESM.xlsx-Clo DN-Unnamed 21
Study: PMC6547541
